Organism: Mus musculus
Source: miEAA, NPInter precursor

microRNAs (1):
- mmu-mir-34a

microRNA set: circGFRA1
